# platelet alpha granule membrane

Organism: Bos taurus
Source: Gene Ontology annotations
Aspect: cellular component
Evidence codes: IEA electronic annotation

The lipid bilayer surrounding the platelet alpha granule.

Genes annotated directly (2):
- SNCA (synuclein alpha): colocalizes with, IEA
- SELP (selectin P): located in, IEA

Identifier: GO:0031092
Synonyms: platelet alpha-granule membrane
Parent terms: is a secretory granule membrane; part of platelet alpha granule
